Organism: Mus musculus
Source: Gene Ontology annotations
Aspect: cellular component
Evidence codes: IBA biological aspect of ancestor; IEA electronic annotation; ISO sequence orthology; ISS sequence or structural similarity

Genes annotated directly (4):
- Cntfr: part of, ISS; IBA; IEA; ISO
- Il6ra (interleukin 6 receptor, alpha): part of, ISO
- Il6st (interleukin 6 signal transducer): part of, ISS; IEA; ISO
- Lifr (LIF receptor alpha): part of, ISS; IEA; ISO

GO term: ciliary neurotrophic factor receptor complex
A protein complex that acts as a receptor for the cytokine ciliary neurotrophic factor (CNTF). In humans the receptor complex is a hexamer composed of two molecules each of CNTF and CNTFR and one molecule each of gp130 and LIFR.
Identifier: GO:0070110
Parent terms: is a plasma membrane signaling receptor complex
